leukocyte adhesion deficiency 3
Saccharomyces cerevisiae S288C, Alliance of Genome Resources disease annotations

A leukocyte adhesion deficiency that is characterized by a defect in beta integrins 1, 2, and 3; which impairs the integrin activation cascade and has material basis in mutation in FERMT3 gene on chromosome 11q12.

Identifier: DOID:0110912
Synonyms: IADD; integrin activation deficiency disease; LAD1V; LAD1 variant; LAD3; leukocyte adhesion deficiency 1 variant
Parent terms: is a leukocyte adhesion deficiency
Evidence codes: IEA electronic annotation

Associated genes (1):
- LTE1 (mitotic regulator LTE1): implicated via orthology, IEA based on Rasgrp2 (Mmu)
